RPL7A
Homo sapiens, Harmonizome dataset Pathway Commons Protein-Protein Interactions

ribosomal protein L7a. Cytoplasmic ribosomes, organelles that catalyze protein synthesis, consist of a small 40S subunit and a large 60S subunit. Together these subunits are composed of 4 RNA species and approximately 80 structurally distinct proteins. This gene encodes a ribosomal protein that is a component of the 60S subunit. The protein belongs to the L7AE family of ribosomal proteins. It can interact with a subclass of nuclear hormone receptors, including thyroid hormone receptor, and inhibit their ability to transactivate by preventing their binding to their DNA response elements. This gene is included in the surfeit gene cluster, a group of very tightly linked genes that do not share sequence similarity. It is co-transcribed with the U24, U36a, U36b, and U36c small nucleolar RNA genes, which are located in its second, fifth, fourth, and sixth introns, respectively. This gene rearranges with the trk proto-oncogene to form the chimeric oncogene trk-2h, which encodes an oncoprotein consisting of the N terminus of ribosomal protein L7a fused to the receptor tyrosine kinase domain of trk. As is typical for genes encoding ribosomal proteins, there are multiple processed pseudogenes of this gene dispersed through the genome. [provided by RefSeq, Jul 2008] (NCBI Entrez Gene Database, 6130)

Link: http://www.ncbi.nlm.nih.gov/gene/6130
Set type: interacting protein
Association: protein-protein associations from low-throughput or high-throughput protein-protein interaction data
Measurement: association by data aggregation

Genes (2083):
EXOC2, VMAC, TPI1, TNK1, TRIM24, LSM14A, PDLIM7, IGF2BP2, ANXA1, UTP3, RPL37A, MRPS22, GRWD1, RIF1, ARHGAP17, MRPL41, TGM1, ARHGEF1, SERPINB3, DNAJA1, CAPNS1, RAD18, HSPA4L, SENP3, POLD3,
PKM, LUC7L2, DBR1, EHD1, UBR4, TF, GULP1, LGALS1, MACROH2A1, MYH9, THRAP3, LARP4, RPL31, PSME3, CSTB, CHUK, CWC22, YWHAE, IPO9, MKI67, MLLT1, ILK, CGN, TRA2A, SRSF3,
SPR, SEC16A, PIM1, HBG2, NBN, MAP3K1, EIF2AK2, NOP14, PKP1, RACK1, H2BC11, ENAH, EPPK1, CBX3, PUM2, SNRNP70, SLC1A3, ACTR3, SMCHD1, HNRNPA1, PAK1, ZFP91, CORO1C, MPG, CAVIN1,
ROCK2, CSTF1, TGM3, TCERG1, MLKL, VPS13D, PIAS1, ARL2, COA6, KHSRP, MED1, RCN2, MED12, ENO2, NAA10, NUP88, AURKA, DDX24, PICALM, H2BC18, PSD4, ARR3, EXOC3, AP3D1, GLUD1,
SEMG2, YWHAB, RAP1B, SYK, MOGS, KRT5, EPB41L5, CSN2, UBN1, S100A10, TMEM109, AZI2, SDHA, RPL17, SPCS3, SPOUT1, MRPS34, YY1, GNL3, ATR, LRRC1, TUBB3, RECQL4, EEA1, RRP1B,
ATP5PB, DNAJB5, GMPS, FAR1, DDX39A, RPTN, CTNNA1, THOC2, SERPINH1, EPB41, HSPE1, RGS3, H2AC13, ARHGEF4, FN1, RPL26L1, DDX28, HARS2, VDAC2, ATP2A2, VDAC3, RBM42, NBR1, RPS28, TOP2B,
MRPL43, STXBP5, COPB1, SDHB, IPO5, EXOC5, CPSF7, RPS15, RIMS2, HK2, RBM47, DHX8, ACOT8, RAB33B, HSPB1, MAGOH, ACTA1, UBE2Q1, LSM7, QPCT, NCAPH, BCKDHA, PSMA1, MICU2, HSP90AA2P,
PSMA4, SF3A3, EMD, ERH, DOK1, ANXA4, GAK, UTRN, NDUFA2, P4HB, MYL6, PUS1, ANKHD1, RPS18, H3-3A, EPN1, TMED2, DDX27, PSMD4, DHX9, RPS26, DGKG, RFC2, PNO1, ACTR1A,
DOK7, PSMD3, RPL36A, RPL28, PPP4C, SRP14, NOM1, UTP14A, SF1, CTSA, HNRNPC, CWC15, PYCR1, TOX4, PI4KA, EEF1D, TIA1, STK3, YTHDF2, PRKRA, SRPK1, YBX1, RAD21, CARM1, ANXA2,
CCT3, SDC3, FLNB, STK33, ECH1, COLGALT1, H2AC4, PRPF39, GTF2I, GNA14, PMVK, SLC2A1, DNM2, H2BC17, ORC3, RBM7, TIMM50, NXF1, MLEC, GNB4, ARHGEF6, NUF2, AKAP9, DSG1, ARHGAP21,
GSK3A, HNRNPH3, ERLIN1, GABARAP, S100A9, DDX3Y, H1-5, DLST, GTF3C3, CFL1, LRWD1, SPRR1B, DNAJC13, CPSF1, KIF11, BUB1, MACROD1, SEC23A, GSDME, SSR1, POGZ, RPL18A, LANCL1, C1QBP, CAPN1,
SARS1, PPP1CC, MRPL12, TUBA3E, NIPSNAP1, FASTKD2, SRPRA, SETX, CANX, CYP4Z2P, EDC4, PRKAB1, SF3B3, RBM4B, MYH14, HSPD1, SRSF12, PKN2, LAMB1, XPO1, FYTTD1, RBMXL2, LSM6, ATP5F1B, NOC4L,
LDLRAP1, TMPO, EP400, RPL26, FSCN1, PARP4, C18orf32, MET, ABCF1, SLC25A3, UNC45A, DARS1, HACD3, EXOC1, KRT8, TBK1, COPE, CSTF3, RNPS1, DHX15, TTC21B, KRT2, ZNF346, SYNGAP1, CHD7,
VCP, EXOSC5, RANBP2, NAA38, SF3B1, CTCF, ZC3H15, SND1, POLR2E, MSH2, PDIA3, PHGDH, DNTTIP1, ARCN1, MRPL19, RPL35A, ASCC2, PPP1R10, RPL32, PSMC1, EIF1AX, GTPBP4, GRB2, H1-1, H2BC7,
CDK4, TRMT6, CLASP2, MEMO1, DDX47, MLH1, POLR2I, PRSS1, CAPRIN1, PRP4K, TUBB, ACIN1, DGKE, THBS1, RPS4Y1, STAT5B, MRPL11, SIPA1L2, HLTF, LUC7L3, SMARCE1, SNUPN, H2BC9, POLR1C, APOBEC3B,
MRPS31, CAMK1D, SRI, ZC3HAV1L, PRDX4, TUBA1B, MRPS9, CHCHD1, COPRS, IPO7, RBBP7, SEC23B, EPS8L2, NOP10, LGALS3BP, CNN1, HNRNPM, DNAAF4, CBS, BCAS2, NSUN2, HSPA1L, EHD4, DSC2, APBB1IP,
MOB1A, FANCI, TUBB2A, HSD17B4, ILF3, CHTOP, ZNF326, H2BC12L, EIF2S1, HSPA8, PPP1R12A, GYS1, DCTN1, ACTBL2, NQO2, C8orf33, DNAJC7, KIF4A, KIF2C, PRPF38B, RBBP6, ANXA6, KRT4, MRPS18C, PDCD6,
SUMO3, PSMA6, PPT1, PIN1, UBL5, CHEK1, CLTCL1, IRS4, ASAH1, ATM, SUB1, MRPS18B, CCDC47, PCCA, TOGARAM1, CDC5L, MCM4, PCBP2, FGFBP1, SF3B4, GLYR1, PSMC2, NEFH, LAMB2, NARS2,
RPL18, ARHGEF12, GSTP1, VPS33B, CPNE3, XPO6, SRRM2, MBNL1, WDR77, RFC3, GVINP1, KRT32, ATG4B, RAN, DOCK1, RNMT, SSB, RCC1, MICU1, H2BC3, PCNA, ATP5F1A, GOLGA2, DHX30, HSD17B10,
TRIM29, XPOT, PREPL, PTPN23, CSTF2, AKAP1, RPS6KA1, MSH6, RPL37, STK38L, NIBAN2, AP2B1, RTCB, MTDH, EIF4B, POP1, POLR1F, RPS5, MED13, NEBL, HNRNPL, FERMT3, BUB3, ASF1B, HSP90AB1,
SLC3A2, SNRPA, NSMAF, PPIL4, GARS1, ASF1A, RPS6KB2, H2AC20, KRT31, TUBA3C, ACSM2B, SMC3, STAU1, NCBP1, PAICS, SAG, CPSF6, FBXO22, NARS1, ARPC5L, RCBTB1, BOLA2, PRKCI, HBZ, RING1,
TOP2A, WIZ, DLX4, POLR1G, SNU13, HELLS, MTFMT, GABARAPL1, DMD, DNM1L, DDB1, RPL5, LEO1, TUBG1, SSRP1, DRG1, RBM34, G3BP1, RPL22, INTS13, KATNAL2, PSMD9, CAMKK2, MYH13, EIF4E,
NOP53, EEF1G, DCD, POLR2C, USP7, SNX3, H2AC12, KARS1, DDX56, F7, STRAP, LARS1, ACLY, ZNF787, TSG101, DYNLL1, GFAP, ACAD11, UFL1, ZFR, HMGB2, MCM5, MME, UTP18, HAT1,
TOP1, DDX1, RPL7, MPO, NUP93, CPNE1, H2AC25, SUGT1, RPS20, ALB, NIPSNAP2, PSMB2, CNBP, NUP205, VTA1, IGKV1-5, TRMT61A, LYZ, PKP3, MVP, HNRNPAB, ATP5F1C, U2AF1, ESYT2, MGME1,
DDX50, KIF27, CCAR1, MAP2K3, DUT, SPTBN2, CRKL, HERC5, SCRIB, ACTG2, LBR, PFKP, APLP1, SNRPG, ATP5ME, GATAD2B, ARID1A, DGAT2L7P, EIF5A, KMT2D, CHERP, CIRBP, ANP32A, SRP54, CHM,
LAS1L, PRPF31, SUMO2, NAP1L4, CCT8, MAGED2, EIF3K, HSPA12A, CNP, GNB1, PPP3CB, CNTRL, TRMT112, IGHM, KTN1, HNRNPD, CTTN, CDK1, AKR7A2, COPG2, MARS1, NEDD4, ESF1, CLTC, SERPINB13,
PYGL, RPL12, ZC3H14, ALYREF, SRSF2, POTEE, UTP23, CAMK2G, MAPKAPK2, CDK7, PSMC6, CDK12, POM121, SRRT, PABPC1, LIMA1, TWF1, LSM12, PRKAG2, PAN2, HADHB, NUP214, CSNK2B, EIF3C, SNRNP40,
WDR18, EXOC7, LUZP2, MAGED1, RBM39, KRT71, DARS2, STON2, EIF3D, NOP56, SIK2, DDR1, H2AZ2, ITGA4, NUSAP1, YBEY, ACTN3, SF3A1, EXOC4, MRPL44, PGAM2, PABPC4, AAMP, TTLL12, KRT14,
RBM10, EIF4H, DHCR24, RAE1, UPF1, PARVB, LDHB, H2BC15, BABAM1, DDX6, PCF11, DYNC2H1, RPS29, MAPK14, MCCC1, SON, VRK1, PDPK1, SIN3A, SRSF8, RPL7L1, RPS16, HNRNPUL1, RAB3GAP2, PSMC3,
TUBA1C, FLG2, HRNR, UBL4A, FTSJ3, HBG1, TIAL1, HEXIM1, PNP, KRT85, EGFR, THOC6, ARSB, MARK4, HPSE, RPS6, PDCD10, POLD1, NFX1, DDX18, PRPF19, POLR1B, GNL2, DPY30, NOB1,
DNAJB11, TRA2B, H2BC26, STOM, EPDR1, CDCA4, KCTD3, ALDH18A1, KIFBP, KPNA1, ANP32B, MRPL9, BAG4, EIF5B, MRPS15, CSNK1A1, IGF2R, COL8A1, PRKN, NTPCR, AP2S1, MDN1, PRKCA, SPCS1, TCP1,
ANLN, KRT15, ATP6V1G2, VARS1, DIDO1, IGHG1, NDUFS1, HBA2, PDCD6IP, SEC24C, RBM4, CALM1, WDR5, NUDC, EHHADH, HNRNPA1L2, PHB2, PPP2R2B, CHD3, SMARCAD1, USP10, ACOT9, ATP5PD, NDUFS3, EPS15L1,
SOX15, ATP5F1D, H2AC14, NUP188, NAPA, DIAPH3, VSIG8, LRRC15, EIF3L, MAP2K7, UBA5, PRPF6, ACTN1, LETM2, ACTN4, SLC7A6, ATP1A2, GTF3C2, PTCD3, MYH7B, MRPS2, MATR3, NOA1, MAGOHB, DDRGK1,
YWHAH, DBN1, MAP3K14, SEC24B, RBM45, ANAPC5, S100A7, RPLP1, PGK1, SHOC2, EIF4A3, AKAP8L, MRPS27, RPL4, CPSF2, PPIE, IDS, PLRG1, CAPZA2, RALY, EIF2B4, CAND1, RUVBL2, MCM2, NCCRP1,
GTPBP10, FXR2, PDE4D, PSMD2, TTC9C, SAP18, SNRPA1, KRT3, SRP19, CHCHD3, MYO15B, KANK2, KRI1, IST1, ACACA, PPP2R1A, CAT, H2BC13, RMDN3, UCK2, CDSN, COXFA4, CCDC9, MRPL15, NSF,
TNRC6B, RPS8, AGL, PRPF3, EIF4A1, KRT17, SGPL1, PABPC5, DLAT, NR2F2, TTBK2, VDAC1, IARS1, MYH10, IQGAP1, SNRPD1, PRDX3, POLE, ASPH, HSPA9, FAM120A, ACP1, UBAP2L, H3C2, JUP,
CLTA, BRI3BP, RAC2, ACOX1, SPINDOC, ANXA7, GTF2B, NCOA3, CKAP5, H3C15, WDR45B, ETV6, GEMIN5, MTPN, PROSER2, SCYL2, GAPDH, HDAC6, WDR26, CAPZB, SUPT5H, PAK1IP1, CCT5, RPL30, GMPPA,
SEC31A, GOLGA4, EWSR1, KRT18, HNRNPCL1, AIMP2, RAP2B, NSUN5, RAB11FIP5, PAIP2, AHNAK, SRP9, FTO, SMARCA5, RPS13, MRPS21, TUT4, KRT6A, H2AX, H1-4, PRDX1, EIF6, ARRB2, TUBGCP2, INPPL1,
BAG2, RPL19, ILF2, RBM8A, RTCA, MAP3K7, PFN2, PPP1CA, PPIH, TENM3, DEK, MED4, CKAP4, HNRNPUL2, METTL13, KEAP1, RBM15, RPS9, BLM, MYO6, DECR1, PFKM, HSPA6, BZW2, CDK3,
CUL4A, TMED9, AMPD1, RPL35, TPR, EIF3M, GYG1, SMARCA4, GNAI2, RBM28, BAIAP2L1, HLA-B, MRPS12, MYOCD, PPP2R1B, SACK1H, COPS3, H2AC7, SNRPB, SLIRP, EEF1B2, NCAPG, RPS11, TRIM45, MRPS28,
MRPL18, TRAP1, SNW1, COIL, KRT1, WDR6, DHX36, SSBP1, YWHAG, ANKRD17, ARG1, PRRC2C, FLNC, NUDT21, ZNF638, PSMB1, SEPTIN2, ARPC5, SF3B5, MRPS26, HP1BP3, TMOD3, SERBP1, TFG, RANGAP1,
SEC11A, COASY, SERTAD4, OLA1, CUL2, PRPF4, CSDE1, EIF2AK4, IGHG2, TNPO1, KCTD12, SMARCD1, RPS3, H2BC21, TRPV4, SPTBN1, EFTUD2, LARP1, PSMB4, RCN1, POLR3C, CAPG, H3-4, OXSR1, CALML5,
LONP1, KRT7, H1-3, NUP37, PCCB, ACO2, DHX16, MAP7, ACADM, POTEF, AIFM1, SYMPK, S100A16, RPS27A, H2AC1, DNMT1, FUBP1, PIK3C2A, HSPA4, STBD1, PRKCD, GCC2, SCAP, USP48, AHCY,
TXN, CCT6A, PTBP1, TAGLN2, RO60, PHB1, RPN2, MYZAP, ACTR2, MARK3, ROCK1, ZYX, CCT7, KRT13, DIMT1, CPNE8, PLS3, PRPH, PFN1, EMG1, CHD4, NDC80, TUFM, FKBP4, RPS23,
STAT1, CLCF1, API5, MDH2, FLII, ERCC4, CAD, GATAD2A, GPC6, NUP210, RPL13, MCM3, MRPL40, RPL6, RPL11, SRSF5, VHL, PRKCZ, SPCS2, PCM1, POTEKP, ABCE1, RAB35, CLTB, NOP58,
RBBP4, AFG2B, NUCLEOLIN, RBM27, HDAC2, HEBP1, PPA1, PPL, PRH2, VCL, MCF2L, FHOD1, SEPTIN7, CHD8, HSP90AA1, UBE2NL, GCN1, SERPINB12, TARDBP, PRDX6, MRPS16, MED17, ABCD3, HDLBP, LMNB1,
RPS17, ULK3, MBD3, TTN, TAF9, NACC1, YTHDC2, MRM1, RCC2, TRIM28, HBE1, CELF1, MARCKS, SGO2, CPSF4, POLR1E, TRIM21, LIMS1, GTF3C5, RPS2, TBC1D15, TFB2M, DIS3, EIF3I, WBP2,
DDX3X, SRSF6, MYO3B, POLDIP3, PSMD1, PLOD1, SNRNP27, DYRK2, POLR2B, NELFB, HMGA1, KRT16, INA, CSK, FIP1L1, TUBA1A, PYCR3, STRBP, CD2AP, ERG, EPRS1, SCAF1, PRPF8, DSP, NKTR,
TARS1, DDX21, TSR2, CALD1, CLP1, EXOSC9, EBNA1BP2, PRKAG1, ZCCHC8, TJP1, TECR, NUMA1, RBMX, SAR1B, RTRAF, MKNK2, RPL27, BAZ1A, GART, GNAI3, PACS1, U2AF2, CDC42, STK31, COPS6,
SRSF11, DLD, DICER1, RANBP6, ADAR, GEMIN2, AUH, KBTBD6, EXOSC2, PFKFB3, ZNF510, SRSF7, LACTB, HIP1R, EIF4G1, YBX3, FUBP3, MACF1, LYPLA1, RAD50, VASP, PDIA4, SUMO1, IRGQ, KRT73,
AHSA1, HNRNPR, KRT78, PDHA1, RPL13A, KRT80, RPS24, AKAP8, TRUB1, CDC23, MYO1C, RANBP1, PELP1, SFPQ, BZW1, IMPDH2, TUBB4A, SLC25A6, GLA, HEATR4, TBL1XR1, PRKAA1, SPIN1, PAK4, AP3B2,
TFAM, PSIP1, EIF5A2, H2AC21, PUM3, ENO1, PPM1B, CRYBG1, MAPK8, GSK3B, DDX20, NELFCD, DGKZ, SRP68, PLEC, HDAC5, ICAM1, PGAM5, KRT35, TFRC, CALR, ALDOA, LYAR, RPS14, LARP4B,
EIF2A, TRIP12, RPP38, HSDL2, RARS2, ATRX, RPL24, ADAMTSL4, AP1B1, LGALS7B, DNAJC9, UBA52, MAD1L1, SYNCRIP, GRPEL1, NAA15, BYSL, CHLSN, RPL29, TSLIG3A, LDHA, RBBP5, ZC3H11A, EXOSC6, ZRANB2,
RBM17, TBL2, TRIP13, EIF2S3, NCOA7, MRPS17, GNB3, SIRT7, SNRPE, RBM26, UBE2N, ARFGEF2, INTS1, MYBBP1A, EXOSC1, ATXN2L, MRPS5, KRT33B, CUL4B, SMC4, EEFSEC, RAB7A, PWP1, NUDT16L1, CCDC88C,
RPL8, RPS7, H1-2, KRT19, RPL15, YAE1, KCNH2, TUBB6, COPS5, EZR, PDHB, CLPX, PUM1, KIDINS220, SLC27A2, DIAPH1, QARS, PTGES3, CNN3, RPS19, MAP3K11, ACAT1, SEC24A, HSPA5, NCOR2,
DYNC1H1, GPC4, H1-0, CCT4, MCCC2, LAMA5, RAB10, TLN1, LIN7C, TUBB1, YTHDF3, HNRNPDL, RPS4X, ETF1, TUBA4A, TMC1, GM2A, DKC1, ABCF3, DDX46, C19orf53, MCM7, SSR4, EIF3F, STK38,
MTHFD1, RPL10, SMARCB1, DLGAP4, BACH2, PAFAH1B3, FMR1, NOP2, ATAD3B, TNK2, RRP12, MSH3, RAVER1, LCK, PLK1, NFKB1, CCNB1, NBPF8, MRPS7, XPO5, EIF3A, BCLAF1, PPP2CA, LSM2, PCBP1,
MYO18A, TUBA8, MYO1D, AGO1, PNPLA6, CAVIN3, SURF4, RFC1, G3BP2, HNRNPH1, HSPA1B, PRMT1, GEMIN4, SRRM1, MOV10, PSMB5, PHKA2, SRSF9, ITSN2, CSNK1A1L, SUGP2, NPM1, KTI12, BMP2K, ARRB1,
KIF2A, SIK3, KPNA2, SNRPB2, APOE, MIF, VPS35, FBL, RRP1, IMMT, EEF2, COL17A1, KRT10, RPS10, PSMB6, MED24, ALKBH7, PC, SKA3, GRSF1, PTK2B, RPS21, DDX41, RRS1, SEC31B,
NCAPD2, ASB2, MAPRE1, AZGP1, DDX23, YTHDC1, SNRPD3, ARPC2, PPIL1, SMC1A, HNRNPH2, CBL, EXOSC4, GALK1, LRRC47, WNK4, EXOSC3, SF3B2, CNOT1, XRCC5, SMN2, SRP72, ALDH9A1, PBRM1, DSG4,
COPA, BTAF1, HCFC2, CCDC86, IFI16, WDR36, CDK9, KLB, TRMT2A, HEATR1, KIF3A, DDX54, DOK6, PLCD3, BUD23, SEC61B, CD4, CTPS1, CTNND1, HNRNPA2B1, RPN1, YWHAZ, PTBP3, LSG1, DNAJC10,
CUL3, MPRIP, PSMD12, PYM1, RPLP0, R3HCC1, MLF2, SMTN, CRNKL1, BMS1, BSN, MRPL48, U2SURP, PRKDC, H4C6, TYMS, STK10, LAD1, NOLC1, HNRNPA0, HMGB1, PURB, S100A8, MORF4L1, RRBP1,
CAMK2D, BICD1, NAP1L1, ZSWIM9, SDAD1, NELFE, BCL7C, FNIP1, RPS6KA4, KIF21A, RPL36AL, COPB2, YES1, XRCC6, KHDRBS1, SET, PARVA, PRKACA, SAFB2, MDM2, KRT6C, CTSD, WDR33, NUP153, DGKH,
INTS3, SEH1L, MARK1, CACYBP, GPRC5A, HIP1, SERPINB2, SART3, ATG3, SF3A2, KRT6B, CDC40, CKB, CCNT1, KDM1A, TUBGCP3, TAF12, TBC1D2B, RPS25, BCL2L2-PABPN1, PPID, POLR2A, TSR1, SEPTIN9, RAB39A,
SART1, HNRNPU, CLIC1, MED14, IGSF8, KRT24, ESR1, NOC3L, CBR3, TAF15, ANAPC1, HSPH1, RNF2, SPIN3, RDX, SMC2, AFG2A, IKBKE, ZNF512B, NEK9, DYNC1LI2, HAX1, SLTM, EEF1E1, MYO1B,
H2AJ, NFIC, ANK2, PABPC3, PPP2CB, ARHGEF11, ATG2A, NME1, FASN, PIK3R4, NONO, FLCN, RPS6KA6, GSTK1, MIDEAS, ARPC3, MELK, DPF2, UBE2M, UBR3, HYOU1, ZC3H13, PLA1A, GSN, TUBB4B,
MAP1B, AGO2, PLOD3, PPP1CB, RCOR1, EIF2S2, UBTF, NRIP1, WDR11, AFDN, SMARCC1, DDX42, MYH7, GP1BB, VAPA, FERMT1, CPT1A, AP2A1, SREK1, CYP2C8, SRPRB, RPL36, EIF3G, CDC73, CWC27,
CLNS1A, HADHA, MED16, USP39, STIP1, ZC3H4, RBM25, DDX55, AGRN, PIGK, RPL23A, TARS2, IGF2BP1, EPB41L1, PSPC1, GNB2, CEP250, PES1, FLOT1, HSP90B1, H2BC5, GAR1, MAP2K2, RPL3, HR,
MED27, SCN1A, PKN1, PCBD1, ORC2, ARAP1, TAB1, MTREX, RPS12, RPL34, MORF4L2, AIMP1, FLNA, CENPF, FER, PURA, DHRS2, AGBL1, EIF3B, TMED10, AP2M1, GNB1L, MRTO4, RIOK1, TOMM34,
RFC5, ATG7, CHMP2A, LSM3, HIRA, RAC1, SKA1, CDK13, ARF5, RPLP2, NR2C2, NIP7, RPS27, ZC3H18, AAK1, SDCBP, KYAT3, SFN, MRPS35, PPIA, PIAS2, H2AC19, ITGA5, SHROOM3, NKRF,
RPA1, XAB2, POLR1A, FARSB, DST, CDC16, SKA2, PPRC1, PSMD11, SGO1, TSLIG3B, EIF4G2, STMN1, MAPK1, HARS1, PFKL, SRSF4, UCHL5, COPG1, RBM3, DNAH2, PRKCSH, TANK, SLK, RPL23,
DNAH3, CTNNB1, AP2A2, DDOST, RPL14, RBM22, PAXIP1, ARF4, NAT10, KPNB1, BRD8, ARHGAP32, DNAJB6, MRPS23, MRPS14, PRDX2, NUDT1, HNRNPA3, KRT77, SNRPF, PSMC5, NOP16, TNIK, RPS27L, ANKFY1,
LIN7A, ACTL6A, RPSA, ASCC3, DDX19B, TEX10, SQSTM1, ATG16L1, STAG1, RPL10L, EIF3H, ARF1, RPS3A, CHD1L, ITGB4, HSPA7, LRRC40, PRKAA2, ATP9A, UNC80, AP3B1, VTN, CAPZA1, PSMA7, RBM14,
EPB41L3, LLGL1, HNRNPK, KRT75, CTBP2, ME2, PSMC4, FAU, PHF5A, GTF3C4, SYNE1, S100A11, H2BC14, TP53, NOP9, HPRT1, DMAP1, AARS1, PRPF40A, RASAL3, ZCCHC3, VPS41, VCAM1, FEN1, PRMT5,
LYPLA2, NIF3L1, PDIA6, VAMP8, GSPT1, BLVRB, MYH4, TCOF1, YARS1, HCFC1, POF1B, NCOR1, RAB1A, RPL10A, YWHAQ, SLC25A5, EEF1A2, DNAJB1, P4HA2, ACTC1, AURKB, RPL27A, SUPV3L1, SOCS3, PIK3R2,
ACACB, LRRC59, PABPN1, RARS1, H2AC6, TMEM160, WDFY3, KRT76, TRIM25, ACSM3, PSMD13, RECQL, KRT9, ADNP, SHMT2, LGMN, CCT2, RAB15, ATP5PO, EIF4G3, PTRH2, DDX5, CSTA, TTK, CYCS,
GLRX3, MRPL45, PTPN11, FXR1, UPF2, ARHGEF2, CUL5, NFKB2, GTF3C1, GOLGB1, GOLGA3, WAPL, CPSF3, SRM, ESYT1, LMNA, PRKAB2, DHX57, ACTA2, EIF3E, RPS6KA3, TEFM, LRP11, NUFIP2, RUVBL1,
MAGT1, MYLK2, RBM43, CCDC106, PEBP1, EPS15, AK2, SNRPD2, BUD31, AQR, PNN, SNRNP200, MYL6B, EIF4A2, EEF1A1P5, DYNC1LI1, PSMA2, KCNAB1, WEE1, QKI, DCTN2, GPATCH4, NUAK1, SERPINB4, DAZAP1,
JUN, PIP, RPF2, UBR5, THEM6, FBXO6, WDR62, ATAD3A, YARS2, ESD, HDAC1, ATP5MG, EED, GPI, USP24, GUCY2F, POFUT2, ALDH3A2, TBKBP1, GIGYF1, NAE1, TP53BP1, HBS1L, RPL21, CSE1L,
RACGAP1, PPM1A, NCAPD3, SUPT16H, DEPDC7, INTS12, PARP1, STOML2, NIPBL, PAK5, SPTAN1, PDXK, ECPAS, STK4, SRSF1, SNRPC, OGT, PCMT1, DDX39B, MPP2, BCAP31, CTSH, TAOK1, CDK2AP1, KRT82,
NQO1, DDX17, LRPPRC, SEC11C, CALCOCO2, RSL1D1, RPL38, NUP155, IK, NACA, MED23, SRPK2, SMARCC2, ZC3HAV1, FUS, PUF60, RFC4, POLRMT, DSC1, PTCH2, ALDH2, ELAVL1, MTA2, NOC2L, CSNK2A1,
RPS15A, XRN2, GOLGA7, CUL1, RBM19, SEC13, ACTB, SMARCA2, FLG, SAMHD1, NR2F6, HTATSF1, APRT, CDKN2AIP, GANAB, MARK2, UBB, RPL3L, POLR2H, H2BC12, TMEM214, CDC27, PABPC1L, FAM91A1, H1-10,
ALDOC, EEF1A1, NEDD8, THOC1, DOCK2, PFDN2, DAP3, MAP4, SURF6, DDX19A, MYL12A, KRT81, BUB1B, MRPS11, APOB, UPF3B, GABARAPL2, MRE11, VIM, IMP3, UBC, MPHOSPH10, IQGAP2, RPL13AP3, CASC3,
IGF2BP3, BRIX1, DYNC1I2, SRSF10, CHMP4B, EXOSC10, ESR2, HNRNPF
